# EXOSC3

Organism: Homo sapiens
Source: Enrichr library huMAP
Set type: proteins that physically interact with the named protein or belong to its complex
Resource: http://proteincomplexes.org/

Genes (11):
- C1D (C1D nuclear receptor corepressor)
- DIS3L (DIS3 like exosome 3'-5' exoribonuclease)
- EXOSC1 (exosome component 1)
- EXOSC10 (exosome component 10)
- EXOSC2 (exosome component 2)
- EXOSC4 (exosome component 4)
- EXOSC5 (exosome component 5)
- EXOSC6 (exosome component 6)
- EXOSC7 (exosome component 7)
- EXOSC8 (exosome component 8)
- MPHOSPH6 (M-phase phosphoprotein 6)
